GO term: stomach development
Species: Gallus gallus
Database: Gene Ontology annotations
Description: The process whose specific outcome is the progression of the stomach over time, from its formation to the mature structure. The stomach is an expanded region of the vertebrate alimentary tract that serves as a food storage compartment and digestive organ.
Identifier: GO:0062094
Parent terms: is a animal gross anatomical part developmental process; part of digestive tract development
Child terms with annotated genes: determination of stomach left/right asymmetry (1)
Aspect: biological process
Evidence codes: IEA electronic annotation

Genes annotated directly (1):
- KCNQ1 (potassium voltage-gated channel subfamily Q member 1): involved in, IEA

Further genes annotated to more specific terms (1):
NPHP3
